Gene set: Megasome
Species: Homo sapiens
Database: Enrichr library Jensen COMPARTMENTS
Set type: proteins located in a subcellular compartment
Resource: http://compartments.jensenlab.org/

Genes (11):
APOE, ARSB, CD63, CD68, DNASE2, EEA1, GUSB, LAMP2, RAB5A, RAB7A, S100A8
